Organism: Homo sapiens
Source: Harmonizome dataset GeneSigDB Published Gene Signatures
Set type: PubMedID
Association: gene-PubMedID associations by PubMedID of publication reporting gene signature
Measurement: association by data aggregation

Genes (57):
- KRT16 (keratin 16)
- RAB25 (RAB25, member RAS oncogene family)
- PMP22 (peripheral myelin protein 22)
- MAGEA6 (MAGE family member A6)
- CHST15 (carbohydrate sulfotransferase 15)
- LSR (lipolysis stimulated lipoprotein receptor)
- DSG2 (desmoglein 2)
- AKR1C2 (aldo-keto reductase family 1 member C2)
- VIM (vimentin)
- MPZL2 (myelin protein zero like 2)
- MAGEA1 (MAGE family member A1)
- KAT2B (lysine acetyltransferase 2B)
- LITAF (lipopolysaccharide induced TNF factor)
- FYN (FYN proto-oncogene, Src family tyrosine kinase)
- LAMC2 (laminin subunit gamma 2)
- ZBED2 (zinc finger BED-type containing 2)
- TGFA (transforming growth factor alpha)
- EFNB2 (ephrin B2)
- RHOD (ras homolog family member D)
- ITGB4 (integrin subunit beta 4)
- AP1S2 (adaptor related protein complex 1 subunit sigma 2)
- LAD1 (ladinin 1)
- PYCARD (PYD and CARD domain containing)
- MAFB (MAF bZIP transcription factor B)
- DDR1 (discoidin domain receptor tyrosine kinase 1)
- KRT5 (keratin 5)
- MAGEA5P (MAGE family member A5, pseudogene)
- CXADR (CXADR cell adhesion molecule)
- MAP7 (microtubule associated protein 7)
- CLIC3 (CLIC family member 3)
- SCNN1A (sodium channel epithelial 1 subunit alpha)
- DSC3 (desmocollin 3)
- SPINT1 (serine peptidase inhibitor, Kunitz type 1)
- KRT15 (keratin 15)
- GPATCH4 (G-patch domain containing 4 (gene/pseudogene))
- PRR16 (proline rich 16)
- NRIP1 (nuclear receptor interacting protein 1)
- GNG11 (G protein subunit gamma 11)
- PKP1 (plakophilin 1)
- FGFBP1 (fibroblast growth factor binding protein 1)
- PTGES (prostaglandin E synthase)
- IL1A (interleukin 1 alpha)
- S100A14 (S100 calcium binding protein A14)
- ALDH1A3 (aldehyde dehydrogenase 1 family member A3)
- KCNK1 (potassium two pore domain channel subfamily K member 1)
- JUP (junction plakoglobin)
- CCNA1 (cyclin A1)
- SH3YL1 (SH3 and SYLF domain containing 1)
- NET1 (neuroepithelial cell transforming 1)
- TRIM29 (tripartite motif containing 29)
- EMP3 (epithelial membrane protein 3 (MAM blood group))
- KHDRBS3 (KH RNA binding domain containing, signal transduction associated 3)
- KRT17 (keratin 17)
- F11R (F11 receptor)
- SLPI (secretory leukocyte peptidase inhibitor)
- EPAS1 (endothelial PAS domain protein 1)
- MAGEA12 (MAGE family member A12)

Set: 20521089-Table3
Study: PMID:20521089
Link: http://genesigdb.org/genesigdb/signaturedetail.jsp?signatureId=20521089-Table3
